Disease: ectodermal dysplasia 11A
Species: Rattus norvegicus
Database: Alliance of Genome Resources disease annotations
Description: A hypohidrotic ectodermal dysplasia that has material basis in heterozygous mutation in the EDARADD gene on chromosome 1q42-q43.
Identifier: DOID:0111653
Synonyms: ECTD11A; ectodermal dysplasia 11A, hypohidrotic/hair/tooth type, autosomal dominant; HED
Parent terms: is a autosomal dominant disease; is a hypohidrotic ectodermal dysplasia
Evidence codes: IEA electronic annotation

Associated genes (1):
- Edaradd (EDAR associated via death domain): implicated via orthology, IEA based on EDARADD (Hsa)
